GO term: single-stranded DNA 5'-3' DNA exonuclease activity
Species: Candida dubliniensis CD36
Database: Gene Ontology annotations
Description: Catalysis of the sequential cleavage of nucleotides (such as mononucleotides or dinucleotides) from a free 5' terminus of a single-stranded DNA molecule.
Identifier: GO:0045145
Parent terms: is a single-stranded DNA exodeoxyribonuclease activity; is a 5'-3' DNA exonuclease activity
Aspect: molecular function
Evidence codes: IEA electronic annotation

Genes annotated directly (1):
- CD36_29920 (multifunctional nuclease): enables, IEA
